microfilament motor activity
Dictyostelium discoideum, Gene Ontology annotations

A motor activity that generates movement along a microfilament, driven by ATP hydrolysis.

Identifier: GO:0000146
Synonyms: actin filament motor activity; actin-activated ATPase activity; actin-dependent ATPase activity; actin-filament motor activity
Parent terms: is a cytoskeletal motor activity; is a polypeptide conformation or assembly isomerase activity; is a ATP-dependent activity
Aspect: molecular function
Evidence codes: IBA biological aspect of ancestor; IDA direct assay; IEA electronic annotation; IMP mutant phenotype; ISS sequence or structural similarity

Genes annotated directly (10):
- mlkA (CAM kinase): enables, IDA PMID:3032987
- mlcE (essential myosin light chain): enables, IDA PMID:1535025; IDA PMID:9020178
- myoB (class I myosin): enables, IDA PMID:18089562; IBA; IEA
- myoE (class I myosin): enables, IDA PMID:16443752; IMP PMID:16443752; IDA PMID:21671662; IBA
- myoM (Rac guanyl-nucleotide exchange factor): enables, IDA PMID:11208126; IBA
- myoI (class VII unconventional myosin): enables, IDA PMID:40043952; ISS; IBA
- myoJ (hypothetical protein): enables, IDA PMID:18650439; IBA
- myoA (class I myosin): enables, IDA PMID:21671662; IBA
- myoD (class I myosin): enables, IDA PMID:8407927; IBA; IEA
- mhcA (myosin II heavy chain): enables, IDA PMID:16982629; IDA PMID:19955408; IDA PMID:2530629; IBA

Genes annotated directly: enables, IBA (5):
myoC, myoF, myoG, myoH, myoK
